Hypertrophy
Homo sapiens, Harmonizome dataset DisGeNET Gene-Phenotype Associations

Hypertrophy is the increase in the volume of an organ or tissue due to the enlargement of its component cells. (Experimental Factor Ontology, EFO_0002460)

Link: https://www.disgenet.org/browser/0/1/0/C0575518
Set type: phenotype
Association: gene-phenotype associations curated from genetic association studies
Measurement: genetic association by data aggregation from genome-wide association and other genetic association studies

Genes (25):
- AGER (advanced glycosylation end-product specific receptor)
- AGPAT2 (1-acylglycerol-3-phosphate O-acyltransferase 2)
- AGT (angiotensinogen)
- AHR (aryl hydrocarbon receptor)
- AKT1 (AKT serine/threonine kinase 1)
- ANGPT1 (angiopoietin 1)
- BSCL2 (BSCL2 lipid droplet biogenesis associated, seipin)
- CDKN1A (cyclin dependent kinase inhibitor 1A)
- CREM (cAMP responsive element modulator)
- CSF3 (colony stimulating factor 3)
- EDN1 (endothelin 1)
- F2 (coagulation factor II, thrombin)
- GNAQ (G protein subunit alpha q)
- MAPK1 (mitogen-activated protein kinase 1)
- MAPK3 (mitogen-activated protein kinase 3)
- MT-ATP6 (mitochondrially encoded ATP synthase 6)
- MT-CO1 (mitochondrially encoded cytochrome c oxidase I)
- NPY (neuropeptide Y)
- PIGN (phosphatidylinositol glycan anchor biosynthesis class N)
- PLAGL1 (PLAG1 like zinc finger 1)
- PTEN (phosphatase and tensin homolog)
- RASA1 (RAS p21 protein activator 1)
- RLN1 (relaxin 1)
- SIRT1 (sirtuin 1)
- TRPC6 (transient receptor potential cation channel subfamily C member 6)
